Gene set: vitamin transmembrane transport
Species: Homo sapiens
Database: Harmonizome dataset GO Biological Process Annotations 2015
Description: The process in which a vitamin is transported from one side of a membrane to the other by means of some agent such as a transporter or pore. A vitamin is one of a number of unrelated organic substances that occur in many foods in small amounts and that are necessary in trace amounts for the normal metabolic functioning of the body. (Gene Ontology, GO_0035461)
Link: http://amigo.geneontology.org/amigo/term/GO:0035461
Set type: biological process

Genes (8):
- SCARB1 (scavenger receptor class B member 1)
- SLC19A2 (solute carrier family 19 member 2)
- SLC19A3 (solute carrier family 19 member 3)
- SLC23A1 (solute carrier family 23 member 1)
- SLC23A2 (solute carrier family 23 member 2)
- SLC5A6 (solute carrier family 5 member 6)
- STRA6 (signaling receptor and transporter of retinol STRA6)
- TSPAN1 (tetraspanin 1)
